Disease: Multiple self-healing squamous epithelioma
Species: Homo sapiens
Database: DisGeNET, all sources
UMLS: C0546476
Class: Neoplastic Process

Score 0.3 or more (1):
TGFBR1

Score below 0.1, mostly text-mined (5):
FANCC PTCH1 CDC14B SPTLC1 ZNF169
